Transcription factor: HOXA7 (homeobox A7)
Species: Homo sapiens
Database: ChEA3 tissue library, colon
Content: genes co-expressed with the factor in samples of this tissue

Co-expressed genes (300):
RAB1B, HOXA6, TGFBR3L, EPN3, HOXA10, RNF26, HOXA5, HOXA9, GFER, MED27, RP11-392E22.9, CDK3, ZNF205, DNAJC11, HOXB5, COQ9, UBAC1, MAZ, EMC9, NAA60, MRPL35, ESPN, MRPS2, E2F4, VPS52,
HOXB7, GPS2, GRIN1, OVCA2, PLP2, MYG1, LIAT1, MSH5-SAPCD1, THAP4, NSFL1C, PAK4, COX5A, METTL17, MDH2, PTGES2, RP11-403F21.4, MACROH2A2, GAPDHS, TRIOBP, SAPCD1, TNK1, NOL12, KCNQ2, HNRNPAB, PPP1R16A,
PDHA1, ZNF629, FKBP4, ARHGDIA, MT1DP, NUS1P2, MT-ATP6, PGAP4, RP11-392E22.5, YJEFN3, NDUFS6, SLC37A4, NME2, PPP1R14C, RTN4RL2, TXN2, MT-CO2, SDSL, MRPL38, SLC25A1P5, DCST1, SORBS3, AC073464.7, PSMD3, POLDIP2,
CCNQ, MT-ND1, CAPNS1, GRHPR, ADIRF, INCA1, PPFIA3, NUTF2, MS4A15, ATP5F1D, HGS, ACR, CFL1, MRPL37, KCNE2, REPIN1, TACO1, RP13-512J5.1, MT-CO3, HOXC9, DFFBP1, HOXB6, COX4I1, FBXL6, TBC1D26,
MED24, CYP4F35P, TUFM, EEF2KMT, BCAT2, STEAP3, MT-CYB, CLPP, RP11-419C5.2, PCBP2, UOX, SMPDL3B, SNRPC, ZNRF1, CHMP1A, CTDNEP1, ADAM21, CS, RP11-551L14.8, NPPA, RP11-141C7.2, NDUFB7, OR5BA1P, RP5-937E21.8, RUSC1,
FAM86HP, FOXC1, NBPF6, UBE2A, POLR2J, ZNF768, AGAP9, FN3KRP, MRPS9, ACOT7, SARS2, MC1R, GPS1, CYC1, AGAP5, DDX19B, LSR, HCG9P5, IRX4, CISD3, KRTAP5-2, NUDT14, ZSWIM9, MRPL41, HMG20B,
JMJD8, TOMM40, SDHB, NEURL4, H2AX, MAGEB17, MT1CP, HIGD2A, SLC29A2, EDC4, NDUFB9, CSAG3, CYP4F24P, MRPL20, HSD11B2, NT5C, LBX2, RP11-23J9.6, NUPR2, COASY, ARL6IP4, CLUH, RP11-159D12.5, UQCRFS1, RALY,
CDRT15, FAM27B, RP11-55J15.2, NRN1L, CWH43, HAS3, CYP4F25P, SEPHS2, CDK16, EYA2, AC010547.9, TEX14BP, MIPEPP3, RPIA, RP11-141C7.5, FAM187B2P, AC097374.2, JAKMIP3, OR6E1P, PTCHD3P1, CTC-459F4.6, TLE2, IMMT, NBPF4, MT-ND4,
LILRP2, TMA7, SULT1A3, MRPL58, KRTAP5-10, KRTAP2-3, AC114737.3, PDPK2P, GLUD1P3, ARPC1A, MT-ND2, IMPA1P1, MRPL4, URAD, RAB40AL, SLC25A10, AC108938.5, RP11-64D22.5, GLUD1P2, SF3B4, SMIM10L2B, TP53TG3D, AC009120.3, AC010642.2, AC213203.1,
AC090958.5, ATAD3A, TTLL12, RP11-566K11.2, CYP4F29P, CCHCR1, COG7, RP11-248C1.3, RP11-214K3.25, BANF1, NECTIN1, CACNA2D2, CCL27, PGP, RP11-690I21.3, SPMIP4, RP11-119J18.1, EIF5A, RP11-204M4.2, ACOT6, CLDN34, MVB12A, CHCHD10, CAPN3, HMGB1P35,
RPS21P4, NKX2-2, CILP2, COX7BP1, MTATP6P1, FAM25A, OGFOD2, CST6, PRSS51, ABO, AC018804.6, FBP2, XXBAC-BPG181B23.6, RP11-10K17.3, GYS1, ZFP41, CC2D1A, CPSF1P1, MISFA, PFN1P6, RAB40A, AURKAIP1, AC005779.2, AP002884.2, MSX1,
RP11-894J14.5, EIF4E2, C6orf136, RP11-303G3.6, FAM90A2P, HMGN2P27, FIGNL2, RP11-15B24.3, MT-ND3, RP11-23J9.7, AC131097.4, AC144568.4, AL450992.6, RP1-172N19.1, RP11-369J21.13, RP13-210D15.4, TNNI3, RP11-464D20.2, AC007228.8, IFITM4P, LRFN4, RP11-119D9.4, EIF6, SKIC8, RPL23AP51
